# Buccal_mucosa

Organism: Homo sapiens
Source: Enrichr library Jensen TISSUES
Set type: genes or proteins expressed in a tissue or cell type
Resource: http://tissues.jensenlab.org/

Genes (11):
- C11orf52 (chromosome 11 open reading frame 52)
- CKAP2L (cytoskeleton associated protein 2L)
- DAPL1 (death associated protein like 1)
- HSA-MIR-4792
- HSA-MIR-5189-5P
- KRT76 (keratin 76)
- MIR610 (microRNA 610)
- MNT (MAX network transcriptional repressor)
- SLC25A16 (solute carrier family 25 member 16)
- STPG3 (sperm-tail PG-rich repeat containing 3)
- TGFBI (transforming growth factor beta induced)
